Structure: accessory olfactory bulb mitral cell layer
Species: Mus musculus
Database: Alliance of Genome Resources curated wild-type expression
Identifier: EMAPA:35111
Parent terms: part of accessory olfactory bulb
Aspect: anatomical structure

Genes expressed here (16):
- Plxna1 (plexin A1): (TS24, RNA in situ) PMID:11241833
- Calb1 (calbindin 1): (TS26, immunohistochemistry) PMID:10064882; (TS28, immunohistochemistry) PMID:10064882; 1 more
- Eomes (eomesodermin): (TS27, RNA in situ) PMID:10473127
- Ntng1 (netrin G1): (TS27, RNA in situ) PMID:11804778
- Cdh13 (cadherin 13): (TS28, RNA in situ) PMID:17278136; (TS27, RNA in situ) PMID:17278136
- Tfap2e (transcription factor AP-2, epsilon): (TS27, RNA in situ) PMID:14572467
- Pou2f2 (POU domain, class 2, transcription factor 2): (TS28, RNA in situ) PMID:1550677
- Cdh4 (cadherin 4): (TS28, RNA in situ) PMID:17278136; (TS27, RNA in situ) PMID:17278136
- Cdh6 (cadherin 6): (TS28, RNA in situ) PMID:17278136; (TS27, RNA in situ) PMID:17278136
- Ahi1 (Abelson helper integration site 1): (TS28, immunohistochemistry) PMID:18785627
- Plxna3 (plexin A3): (TS24, RNA in situ) PMID:11241833; (TS27, RNA in situ) PMID:11241833; 1 more
- Grm8 (glutamate receptor, metabotropic 8): (TS28, RNA in situ) PMID:7722646
- Cdh2 (cadherin 2): (TS27, RNA in situ) PMID:17278136; (TS28, RNA in situ) PMID:17278136
- Cdh11 (cadherin 11): (TS27, RNA in situ) PMID:17278136; (TS28, RNA in situ) PMID:17278136
- Cdh10 (cadherin 10): (TS28, RNA in situ) PMID:17278136; (TS27, RNA in situ) PMID:17278136
- Cntn5 (contactin 5): (TS28, RNA in situ) PMID:28346043; (TS28, immunohistochemistry) PMID:28346043
